Organism: Homo sapiens
Source: Enrichr library Orphanet Augmented 2021
Set type: genes associated with a disease
Resource: http://www.orphadata.org/

Genes (101):
- ADAM8 (ADAM metallopeptidase domain 8)
- BCL3 (BCL3 transcription coactivator)
- NFKB2 (nuclear factor kappa B subunit 2)
- CSK (C-terminal Src kinase)
- VASP (vasodilator stimulated phosphoprotein)
- ARAF (A-Raf proto-oncogene, serine/threonine kinase)
- PARP12 (poly(ADP-ribose) polymerase family member 12)
- TBC1D10A (TBC1 domain family member 10A)
- SH3BP1 (SH3 domain binding protein 1)
- RNPEPL1 (arginyl aminopeptidase like 1)
- ARPC1B (actin related protein 2/3 complex subunit 1B)
- CSRNP1 (cysteine and serine rich nuclear protein 1)
- IRF3 (interferon regulatory factor 3)
- ZC3H12A (zinc finger CCCH-type containing 12A)
- SOCS1 (suppressor of cytokine signaling 1)
- ELL (elongation factor for RNA polymerase II)
- JUNB (JunB proto-oncogene, AP-1 transcription factor subunit)
- TICAM1 (TIR domain containing adaptor molecule 1)
- TCIRG1 (T cell immune regulator 1, ATPase H+ transporting V0 subunit a3)
- ZGPAT (zinc finger CCCH-type and G-patch domain containing)
- MAP2K3 (mitogen-activated protein kinase kinase 3)
- NFKB1 (nuclear factor kappa B subunit 1)
- EHD1 (EH domain containing 1)
- CIMAP1B (ciliary microtubule associated protein 1B)
- EHBP1L1 (EH domain binding protein 1 like 1)
- MAN2B1 (mannosidase alpha class 2B member 1)
- STX4 (syntaxin 4)
- TRAF1 (TNF receptor associated factor 1)
- IKBKE (inhibitor of nuclear factor kappa B kinase subunit epsilon)
- TRIM21 (tripartite motif containing 21)
- SHKBP1 (SH3KBP1 binding protein 1)
- ELF4 (E74 like ETS transcription factor 4)
- PARP10 (poly(ADP-ribose) polymerase family member 10)
- TYMP (thymidine phosphorylase)
- PPP1R18 (protein phosphatase 1 regulatory subunit 18)
- ZBTB7B (zinc finger and BTB domain containing 7B)
- IL4R (interleukin 4 receptor)
- STK10 (serine/threonine kinase 10)
- NFKBIE (NFKB inhibitor epsilon)
- PRKD2 (protein kinase D2)
- PFN1 (profilin 1)
- HELZ2 (helicase with zinc finger 2)
- NFKBID (NFKB inhibitor delta)
- PIM3 (Pim-3 proto-oncogene, serine/threonine kinase)
- MAP3K14 (mitogen-activated protein kinase kinase kinase 14)
- FBRS (fibrosin)
- RHBDF2 (rhomboid 5 homolog 2)
- TNFAIP3 (TNF alpha induced protein 3)
- TRABD (TraB domain containing)
- MAP3K11 (mitogen-activated protein kinase kinase kinase 11)
- TAP1 (transporter 1, ATP binding cassette subfamily B member)
- BAX (BCL2 associated X, apoptosis regulator)
- ARHGAP45 (Rho GTPase activating protein 45)
- ADGRE5 (adhesion G protein-coupled receptor E5)
- SIRT7 (sirtuin 7)
- UNC93B1 (unc-93B1 regulator of TLR signaling)
- MAPKAPK2 (MAPK activated protein kinase 2)
- IL4I1 (interleukin 4 induced 1)
- STXBP2 (syntaxin binding protein 2)
- ARID5A (AT-rich interaction domain 5A)
- PGGHG (protein-glucosylgalactosylhydroxylysine glucosidase)
- PLK3 (polo like kinase 3)
- RAB35 (RAB35, member RAS oncogene family)
- RELB (RELB proto-oncogene, NF-kB subunit)
- HCG4P11 (HLA complex group 4 pseudogene 11)
- ORAI1 (ORAI calcium release-activated calcium modulator 1)
- TYK2 (tyrosine kinase 2)
- ARAP1 (ArfGAP with RhoGAP domain, ankyrin repeat and PH domain 1)
- BAK1 (BCL2 antagonist/killer 1)
- ICAM1 (intercellular adhesion molecule 1)
- IFI35 (interferon induced protein 35)
- HDAC10 (histone deacetylase 10)
- CCDC9 (coiled-coil domain containing 9)
- TNIP1 (TNFAIP3 interacting protein 1)
- PRMT2IP (PRMT2 interacting protein)
- TMEM102 (transmembrane protein 102)
- TGFB1 (transforming growth factor beta 1)
- PRICKLE3 (prickle planar cell polarity protein 3)
- FLII (FLII actin remodeling protein)
- RARA (retinoic acid receptor alpha)
- RHOG (ras homolog family member G)
- TEPSIN (TEPSIN adaptor related protein complex 4 accessory protein)
- OGFR (opioid growth factor receptor)
- NBEAL2 (neurobeachin like 2)
- RELA (RELA proto-oncogene, NF-kB subunit)
- IRF7 (interferon regulatory factor 7)
- EML3 (EMAP like 3)
- SBNO2 (strawberry notch homolog 2)
- TNIP2 (TNFAIP3 interacting protein 2)
- IKBKG (inhibitor of nuclear factor kappa B kinase regulatory subunit gamma)
- IL23A (interleukin 23 subunit alpha)
- KCNN4 (potassium calcium-activated channel subfamily N member 4)
- SIPA1 (signal-induced proliferation-associated 1)
- TRADD (TNFRSF1A associated via death domain)
- SLC8B1 (solute carrier family 8 member B1)
- ARHGEF1 (Rho guanine nucleotide exchange factor 1)
- DTX2 (deltex E3 ubiquitin ligase 2)
- GMIP (GEM interacting protein)
- ABCD1 (ATP binding cassette subfamily D member 1)
- CRTC2 (CREB regulated transcription coactivator 2)
- IL15RA (interleukin 15 receptor subunit alpha)

Set: Deficiency in anterior pituitary function-variable immunodeficiency syndrome ORPHA:293978
